metanephric nephron tubule formation (GO:0072289)
Mus musculus, miEAA, GO Annotations indirect mature

microRNAs (17):
mmu-miR-485-5p, mmu-miR-3470a, mmu-miR-712-5p, mmu-miR-145a-5p, mmu-miR-879-5p, mmu-miR-202-3p, mmu-miR-3473c, mmu-miR-202-5p, mmu-miR-343, mmu-miR-129-5p, mmu-miR-335-3p, mmu-miR-1962, mmu-miR-17-5p, mmu-miR-344g-3p, mmu-miR-124-5p, mmu-miR-124-3p, mmu-miR-760-3p
